PD092015
Homo sapiens, Probes & Drugs

Targets (4):
- CHRNA4 (cholinergic receptor nicotinic alpha 4 subunit): cellular pActivity 7.22
- CHRNB4 (cholinergic receptor nicotinic beta 4 subunit): cellular pActivity 6.52
- CHRNB2 (cholinergic receptor nicotinic beta 2 subunit): cellular pActivity 7.22
- CHRNA3 (cholinergic receptor nicotinic alpha 3 subunit): cellular pActivity 6.52
